# atrioventricular block

Organism: Rattus norvegicus
Source: Alliance of Genome Resources disease annotations
Evidence codes: IEA electronic annotation

A heart conduction disease that is characterized by the impairment of the conduction between the atria and ventricles of the heart.

Associated genes (2):
- Lmna (lamin A/C): implicated via orthology, IEA based on LMNA (Hsa)
- Nkx2-5 (NK2 homeobox 5): implicated via orthology, IEA based on NKX2-5 (Hsa)

Identifier: DOID:0050820
Synonyms: Atrioventricular Blocks; Atrioventricular Conduction Block; Atrioventricular Conduction Blocks; AV block; AV blocks
Parent terms: is a heart conduction disease; is a Heart Block
Child terms with annotated genes: atrial heart septal defect 7 (1)
